Organism: Homo sapiens
Source: ChEA3 tissue library, liver
Content: genes co-expressed with the factor in samples of this tissue

Co-expressed genes (300):
SERBP1P3, TNP1, AC139085.2, RP11-715G15.2, RP11-377K22.2, OR5B12, RP11-649E7.8, CTD-2218G20.1, MRPS21P2, ERP29P1, AC079150.2, EIF3KP3, RPL31P3, RPL35AP21, RP4-581O6.1, RP11-348H3.4, UCN3, CICP5, PCNPP4, AC011998.4, CT47A1, RP11-332E4.1, DRD5, RP1-52D1.1, RPL34P27,
RP4-717I23.2, RP5-1052M9.1, NENF, RPS2P35, MRPL20P1, CTC-575D19.1, RP11-266E8.2, RP11-234P3.4, WASH3P, ATP5MGP3, SST, RPL37P25, RP13-580B18.1, RP11-136I13.2, RP11-333A23.1, KRTAP10-4, FOXH1, AC104843.4, TRIM60P19, AC025750.5, AC008171.1, AC092933.3, TXNP2, TMEM74B, RP11-331N16.1,
RPL21P41, RP11-688D15.1, HMGB1P44, RPL23AP67, CCDC42, NSUN5P2, RP11-255I10.1, AC005786.3, RPSAP59, RPS15AP18, AC073610.5, RPL19P18, CTD-3105H18.5, FAM90A17, ATP5MC1P4, AL513523.1, AL513523.2, MAGEA5P, VN1R46P, RPL21P106, RFPL4B, MAGEA4, RP11-307O1.1, PAGE2, FMR1NB,
RPSAP1, RPS17P8, RP3-399J4.2, CT45A6, PPIAP30, BGLAP, RPL37P2, RP11-321C24.4, AP001052.1, RP11-543B16.1, RP11-366M4.2, IGHV7-34-1, NOC2LP2, RP11-335E8.1, RP11-61G24.1, PTOV1, WASH2P, GMPSP1, ELOCP22, PRSS38, AC008753.3, RPS4XP23, RPSAP74, RPL21P103, MTCO3P42,
OR52N5, CH17-13I23.1, RAC1P8, RBMX2P2, SSX3, CD3D, RP11-355O1.7, LDLRAD2, USP17L10, IGKV1D-17, CPT1B, RP11-399N22.3, RP11-613F7.1, MAGEA8, HMHB1, MAGEA2B, RP11-597K23.1, RP1-15D7.1, OR11G1P, RP11-1046B16.1, RPL21P112, SUB1P3, BRICD5, USP17L3, CT45A3,
FKBP4P6, WASH6P, MAGEA11, CEACAM19, OR52E7P, FTL, CDK5RAP3, RPS20P35, RPL26P3, RP11-156F23.2, CSAG2, CT45A1, LAMP1, IGKV1OR2-3, WASHC1, RPL35AP33, RPL12P17, ABRA, MRPS33P4, CCNL2, ATAT1, MAGEA9B, RPL12P11, IGHGP, CRYGS,
AMY1C, OR4Q1P, DMAP1, RHOXF2B, PAGE2B, RP11-86K22.1, RPS3P1, CT45A5, RP11-402P6.6, TOP3B, RP11-166J5.1, AF111168.1, NFYAP1, DRC11, MAGEA2, RPS26P35, LMBR1L, RP11-242C24.2, PYY, USP17L4, RP3-522D1.2, RHOXF2, PCID2, ERAS, EGFL8,
AC005229.5, RPL12P35, IGKV1-39, RP11-296O14.1, RPL7AP57, MAGEA12, RP11-699A7.1, DEFA5, TSSC2, RP11-61F5.1, MAGEA10, OR5H2, FKBP11, RP11-463H24.1, AC008268.2, PABPN1, AAAS, RP11-330L19.1, AC073325.2, MTND1P27, RP11-559N14.6, CERS4, RPL35P9, RP11-6F2.3, PPP2R3B,
RP4-612B18.3, RPS26P30, RPL21P17, SLC22A24, MAGEA6, CHKA, RP11-134G8.2, RP11-344L21.1, PCED1A, SPAG8, R3HDM2P2, AC074121.4, DDAH2, EMILIN3, SPOUT1, OR52N1, AC010412.1, AC022405.1, HMGN2P32, SLC5A9, AC243945.1, CFAP126, PHF1, SPATC1L, SNTG1,
CTA-714B7.4, EIF2B4, MST1L, RP11-74B21.1, TRIM60, RP11-465N4.2, AC007387.2, FLVCR1, OR52K1, NR0B1, AC017079.4, RPL12P26, RBM6, ATP5F1AP1, ZNF80, RND2, RP11-1084J3.3, HMGN2P16, OFD1, SPINK14, ZBTB48, CEMP1, RP11-366M4.17, RP11-175B9.2, AKR1C3,
CXCR5, MAGEA3, OR52I1, S100A13, CR392000.1, RP11-364M6.1, RP11-640N20.9, TF, CTB-47B11.1, C5orf58, ZNF692, HMGN2P19, CSAG1, RP4-612C19.1, ATG4B, HSD17B7P2, GGA1, RP11-283C24.2, VWCE, PPIAP20, MRNIP, IGHV3-49, PLA2G4B, RP11-949J7.8, MST1,
RPL12P19, RPL31P35, F10, CSAG3, CTD-3105H18.14, CT45A10, ZNF177, SOX13, TMEM9, OR52K2, BEX2, ZFAND2B, TMEM256, AC138472.4, RP11-339A11.1, SSX5, AC004813.1, PDE4DIPP1, CRELD1, FAAP20, ANAPC4, SSX1, SPG7, RP1-249H1.3, HDAC6

Transcription factor: RHOXF1 (Rhox homeobox family member 1)
